# regulation of ATP-dependent activity (GO:0043462)

Organism: Rattus norvegicus
Source: miEAA, GO Annotations indirect mature

microRNAs (4):
rno-miR-29c-3p, rno-miR-293-5p, rno-miR-21-5p, rno-miR-338-3p
